# mitochondrial chromosome

Organism: Schizosaccharomyces pombe
Source: Gene Ontology annotations
Aspect: cellular component
Evidence codes: IC inferred by curator; IEA electronic annotation; ISO sequence orthology

A chromosome found in the mitochondrion of a eukaryotic cell.

Genes annotated directly (1):
- mgm101 (DNA repair protein): is active in, ISO | located in, IEA

Genes annotated directly: is active in, IC (8):
cob1-I1, cox1-I1b, cox1-I2b, msh1, rev1, rev3, rev7, uve1

Identifier: GO:0000262
Parent terms: is a chromosome; part of mitochondrial nucleoid
